Phenotype: lethal (part 12 of 15)
Species: Drosophila melanogaster
Database: FlyBase phenotype annotations (phenotypic class, or the anatomical structure affected)
Description: A phenotype of a population that is the death of all animals in that population at some stage or stages prior to becoming a mature adult, where mature is defined as after adult stage A3 (FBdv:00006012).
Identifier: FBcv:0000351
Parent terms: is a increased mortality during development
Child terms with annotated genes: lethal - all die before end of P-stage (2703)
Aspect: phenotypic class
Further genes annotated only to more specific terms: 1184

Genes whose perturbation gives this phenotype, continued:
- l(3)S147506: l(3)S147506<S147506> (recessive)
- l(3)S142916: l(3)S142916<S051001> (recessive); l(3)S142916<S092501> (recessive) PMID:9409831; l(3)S142916<S142916> (recessive) PMID:9409831; 4 more
- l(3)S137304c: l(3)S137304c<S137304c> (recessive) PMID:9409831
- l(2)k14501: l(2)k14501<k14501> (recessive); l(2)k14501<k14501> (recessive) PMID:10471706
- l(3)S089707b: l(3)S089707b<S089707b> (recessive) PMID:9409831
- l(1)MZ12: l(1)MZ12<1> (recessive)
- l(2)SH0686: l(2)SH0686<SH0686> (recessive)
- l(2)SH1986: l(2)SH1986<SH1986> (recessive)
- bic: bic<k10712> (recessive) PMID:9491068; bic<k10712> (recessive); bic<k10712> (recessive) PMID:10471706; 3 more
- l(2)SH1311: l(2)SH1311<SH1311> (recessive)
- l(2)60De: l(2)60De<E1792> (recessive) PMID:2127581
- Argk1: Argk1<l1> (recessive); Argk1<CB03789> PMID:17194782; Argk1<CB05492> PMID:17194782
- l(3)S119608: l(3)S119608<S119608> (recessive)
- l(1)14P11: l(1)14P11<1> (recessive) PMID:2499512
- wako: wako<1> (recessive) PMID:8513498; wako<2> (recessive) PMID:8513498
- Gbeta13F: Gβ13F<f261> (recessive) PMID:12781133; Gβ13F<Δ1-96A> (recessive) PMID:11672526
- SG16: SG16<SG16> (recessive) PMID:19948010
- l(1)L7: l(1)L7<1> (recessive)
- l(1)83B: l(1)83B<MR> (recessive) PMID:6815525
- Hand: Hand<ko> (embryonic stage) PMID:16467358; Hand<ko> (first instar larval stage) PMID:16467358
- l(3)R88 (lethal of Roberts 88): l(3)R88<1> (recessive) PMID:825718
- l(2)k03110: l(2)k02203<k02203> (recessive); l(2)k03110<k04002> (recessive) PMID:10471706; l(2)k03110<k04002> (recessive) PMID:9491068; 2 more
- Cul3: Cul3<06430> (larval stage, recessive) PMID:15511641; Cul3<gft2> (larval stage, recessive) PMID:15511641; Cul3<06430> (recessive) PMID:10471706; 4 more
- l(2)SH1767: l(2)SH1767<SH1767> (recessive)
- l(1)G0414: l(1)G0414<G0414> (prepupal stage); l(1)G0414<G0414> (larval stage); l(1)G0414<G0414> (recessive)
- kra: kra<03022> (recessive) PMID:10471706; kra<j9B6> (recessive) PMID:10471706; kra<j9B6> (recessive); 1 more
- l(2)SH0553: l(2)SH0553<SH0553> (recessive)
- l(3)S000721: l(3)S000721<S000721> (recessive)
- mit(1)2: mit(1)2<1> (heat sensitive) PMID:3928429
- fs(1)M53: fs(1)M53<1> (maternal effect)
- l(2)SH0578: l(2)SH0578<SH0578> (recessive)
- gammaTub23C: γTub23C<A15-2> (recessive); γTub23C<A6-2> (recessive); γTub23C<A14-9> (recessive); 1 more
- ttm50: ttm50<Gp99> (embryonic stage, maternal effect, recessive) PMID:17435247
- l(1)G0150: l(1)G0150<G0150> (pupal stage); l(1)G0150<G0150> (recessive); l(1)G0150<G0150> (pharate adult stage)
- l(3)87Ef: l(3)87Ef<1>
- l(2)SH0753: l(2)SH0753<SH0753> (recessive)
- l(3)64Bg (lethal (3) 64Bg): l(3)64Bg<8-6> (recessive) PMID:8208247
- l(3)S018801: l(3)S018801<S018801> (recessive)
- Rbfox1: Rbfox1<BG02836a> PMID:22530061
- l(3)S052401b: l(3)S052401b<S052401b> (recessive) PMID:9409831
- l(2)SH0086: l(2)SH0086<SH0086> (recessive)
- l(3)ry111: l(3)ry111<1> (recessive) PMID:1849859
- Egfr: Egfr<f1> (heat sensitive) PMID:9649506; Egfr<eCS15> (recessive) PMID:8913755; Egfr<eEP3> (recessive) PMID:8913755; 21 more
- l(3)S145511: l(3)S145511<S145511> (recessive)
- CCT6: CCT6<G0027> (recessive); CCT6<G0057> (recessive); CCT6<G0022> (pupal stage); 1 more
- ovo: ovo<svb-1>; ovo<svb-1> PMID:3428601; ovo<e11A> (recessive) PMID:1551576; 26 more
- U: U<2> (recessive)
- l(1)G0236: l(1)G0236<G0236> (adult stage); l(1)G0236<G0236> (pharate adult stage)
- Polr2I: Polr2I<Z23> (recessive) PMID:1516820; Polr2I<Z23> (recessive) PMID:1545824; Polr2I<V> (recessive) PMID:1545824; 1 more
- Ate1: Ate1<k10809> (recessive) PMID:10471706; Ate1<k10809> (recessive)
- l(1)3Bd: l(1)3Bd<4> (recessive) PMID:4373306; l(1)3Bd<3> (recessive) PMID:17246119; l(1)3Bd<7> (recessive) PMID:4373306; 15 more
- CBP: CBP<PL55#2> (recessive) PMID:11744370
- l(2)SH0520: l(2)SH0520<SH0520> (recessive)
- Galphao: Gαo<007> (recessive) PMID:22553037; Gαo<007> (recessive) PMID:10352022; Gαo<01> (recessive); 1 more
- Mod(var)600: Mod(var)600<600> (recessive) PMID:11901117
- in (inturned): in<ID22a> PMID:8088527; in<ID22b> PMID:8088527
- l(2)SH0842: l(2)SH0842<SH0842> (recessive)
- l(2)k08612: l(2)k08612<k08612> (recessive)
- l(2)SH0117: l(2)SH0117<SH0117> (recessive)
- l(1)9Fg: l(1)9Fg<6>; l(1)9Fg<6> (recessive); l(1)9Fg<12Y> (recessive); 15 more
- l(3)S102211: l(3)S102211<S102211> (recessive)
- l(3)SzB63Cd: l(3)SzB63Cd<S115415> (recessive) PMID:9409831
- sif: sif<ES11> PMID:35240055; sif<MI07526> PMID:35240055
- noix: noix<16.5> PMID:23450845; noix<20.6> PMID:23450845
- CtsB: CtsB<PG148> (recessive) PMID:11744370
- spn-E: spn-E<hls-Δ157> (recessive) PMID:9362456; spn-E<hls-Δ139> (recessive) PMID:7590230; spn-E<hls-Δ125> (recessive) PMID:9362456; 1 more
- l(2)SH1844: l(2)SH1844<SH1844> (recessive)
- l(1)89B (lethal (1) 89B): l(1)89B<MR> (recessive) PMID:6815525
- l(3)j5A1: l(3)j5A1<j5A1> (recessive) PMID:10471706
- l(2)SH0120: l(2)SH0120<SH0120> (recessive)
- l(3)L6710: l(3)L6710<L6710> (recessive); l(3)L6710<L6710> (recessive) PMID:10471706
- l(2)k04810 (lethal (2) k04810): l(2)k04810<k04810> (recessive)
- alc: alc<Δ12.125> (P-stage, recessive) PMID:18562613; alc<Ad2> (P-stage, recessive) PMID:18562613
- l(3)s1629b: l(3)s1629b<s1629b> (recessive) PMID:10471706; l(3)s1629b<s1629b> (recessive)
- betaTub56D: βTub56D<NP0949> PMID:29084803; βTub56D<CC02069> PMID:17194782; βTub56D<GSG5793> PMID:18202369; 18 more
- l(2)k02113: l(2)k02113<k02113> (recessive) PMID:9491068
- CG31688: CG31688<S506> (recessive) PMID:22192913
- l(2)38EFe: l(2)38EFe<18> (recessive) PMID:9649534
- l(3)08034 (lethal (3) 08034): l(3)08034<08034> (recessive) PMID:9584098; l(3)08034<08034> (recessive) PMID:8798144
- l(3)A215.1M3: l(3)A215.1M3<A215.1M3> (recessive)
- l(1)14Ae: l(1)14Ae<EM1> (recessive); l(1)14Ae<EM1> (recessive) PMID:8943042; l(1)14Ae<EM49> (recessive) PMID:8943042; 1 more
- Pak: Pak<psg4a> PMID:24374353; Pak<psg4c> PMID:24374353; Pak<psg4b> PMID:24374353
- l(3)S090214: l(3)S090214<S090214> (recessive) PMID:9409831
- l(2)k05448: l(2)k05448<k05448> (recessive)
- l(3)03773: l(3)03773<03773> (recessive); l(3)03773<03773> (recessive) PMID:10471706; l(3)03773<02312> (recessive) PMID:10471706; 1 more
- Spc25: Spc25<mitch-1> (recessive) PMID:17895365; Spc25<A34-1> (recessive) PMID:17333235; Spc25<3> (recessive) PMID:6776006; 2 more
- l(3)73CFa: l(3)73CFa<82c> (recessive) PMID:8582613
- l(2)00231: l(2)00231<00231> (recessive); l(2)00231<00231> (recessive) PMID:10471706
- Nup214: Nup214<10444> (recessive) PMID:10471706; Nup214<10444> (recessive)
- stwl: stwl<CA07249> PMID:17194782; stwl<hs.PC> (heat sensitive) PMID:16456582
- l(3)77ABh: l(3)77ABh<L1> (recessive) PMID:10581285
- l(1)G0366: l(1)G0366<G0366> (recessive)
- l(2)SH1338: l(2)SH1338<SH1338> (recessive)
- l(2)23CDe (lethal (2) 23CDe): l(2)23CDe<A8-1> (recessive)
- l(2)SH2085: l(2)SH2085<SH2085> (recessive)
- l(3)S096101: l(3)S096101<S096101> (recessive) PMID:9409831
- Su(tor)2-341: Su(tor)2-341<1> (maternal effect, recessive) PMID:8384582
- l(2)rH280: l(2)rH280<rH280> (recessive); l(2)rH280<rH280> (recessive) PMID:10471706
- l(3)neo29 (lethal (3) neo29): l(3)neo29<1> (recessive) PMID:2830671
- C15: C15<3> PMID:15680373; C15<2> PMID:15680373
- Mlp84B: Mlp84B<y-37> (recessive) PMID:15258852; Mlp84B<y-30> (recessive) PMID:15258852
- l(2)46Ci: l(2)46Ci<7-5> (recessive) PMID:7729689
- Sply: Sply<05091> (recessive) PMID:10471706; Sply<05091> (recessive) PMID:12702658; Sply<05091> (pupal stage, recessive) PMID:12702658; 1 more
- Pop1: Pop1<G0312> (larval stage); Pop1<G0312> (pupal stage); Pop1<G0312> (pharate adult stage); 4 more
- l(3)SH023: l(3)SH023<SH023> (recessive)
- l(3)09070: l(3)09070<09070> (recessive) PMID:10471706
- SERCA: SERCA<rev3> (recessive); SERCA<k09025> (recessive) PMID:10545110; SERCA<Kum295> (recessive) PMID:15520268; 12 more
- l(2)8bb (lethal (2) 8bb): l(2)8bb<8bb> (recessive) PMID:10095110
- l(1)G0223: l(1)G0223<G0223> (recessive); l(1)G0223<G0223> (pharate adult stage); l(1)G0223<G0223> (pupal stage)
- l(1)11Db: l(1)11Db<1> (recessive) PMID:2499512
- Tapdelta: Tapδ<k17005> (recessive) PMID:10471706; Tapδ<k17005> (recessive)
- Smn: Smn<73Ao> (embryonic stage, germline clone, non-rescuable maternal effect, recessive) PMID:12783845; Smn<73Ao> (recessive); Smn<73Ao> (larval stage, recessive) PMID:12783845; 1 more
- mei-W68: mei-W68<k05603> (recessive) PMID:10471706; mei-W68<k05603> (recessive); mei-W68<W3> (recessive) PMID:10830165
- l(1)10Bp: l(1)10Bp<7-71> (recessive)
- l(2)SH0310: l(2)SH0310<SH0310> (recessive)
- hlk: hlk<07769> (recessive) PMID:10471706; hlk<01289> (recessive); hlk<07769> (recessive); 2 more
- l(3)S091911: l(3)S091911<S091911> PMID:16143620
- l(2)SH1170: l(2)SH1170<SH1170> (recessive)
- l(2)SH0318: l(2)SH0318<SH0318> (recessive)
- EG7: EG7<EG7> (recessive) PMID:19948010
- CG31998: CG31998<D> PMID:39804955; CG31998<A> PMID:39804955; CG31998<C> PMID:39804955
- l(3)S101902: l(3)S101902<S101902> (recessive); l(3)S101902<S101902> (recessive) PMID:9409831
- stau: stau<1> (non-rescuable maternal effect) PMID:28306055; stau<unspecified> (maternal effect) PMID:9637686; stau<1> (maternal effect, recessive) PMID:1935684; 3 more
- l(3)S083606b: l(3)S083606b<S083606b> (recessive) PMID:9409831
- l(2)SH0757: l(2)SH0757<SH0757> (recessive)
- l(3)S137908: l(3)S137908<S137908> (recessive)
- mit(1)6 (mitotic 6): mit(1)6<1> (heat sensitive) PMID:3928429
- cnc: cnc<B.hs> PMID:10952900; l(3)j5E7<j5E7> (recessive); l(3)j5E7<j5E7> (recessive) PMID:10471706; 4 more
- pea: pea<c89> (recessive) PMID:24244416
- Ankle2: Ankle2<G0222> (recessive); Ankle2<G0316> (larval stage); Ankle2<G0316> (recessive); 4 more
- l(1)4Ea: l(1)4Ea<d2D> (recessive) PMID:1551576; l(1)4Ea<e9A> (recessive) PMID:1551576
- l(3)S122413a: l(3)S122413a<S122413a> (recessive) PMID:9409831
- l(1)3ABa: l(1)3ABa<D3.22.61> (recessive) PMID:1996129; l(1)3ABa<A2.7> (recessive) PMID:1996129
- l(1)G0013: l(1)G0013<G0013> (recessive)
- Tsc1: Tsc1<Q87X> (conditional, pupal stage) PMID:12381661; Tsc1<149> (recessive); Tsc1<455> (recessive); 1 more
- 2L2845: 2L2845<2L2845> (recessive) PMID:17603108
- l(3)S027403b: l(3)S027403b<S027403b> (recessive)
- l(2)SH2031: l(2)SH2031<SH2031> (recessive)
- l(1)294-22: l(1)294-22<1> (recessive) PMID:17246887
- fog: fog<U37> (recessive) PMID:11180803; fog<K102> (recessive) PMID:11180803; fog<Lo8> (recessive) PMID:11180803; 5 more
- l(3)S045602: l(3)S045602<S045602> (recessive) PMID:9409831
- l(3)L1M: l(3)L1M<L1M> (recessive)
- l(3)S100201 (lethal (3) S100201): l(3)S100201<S100201> (recessive); l(3)S100201<S100201> (recessive) PMID:9409831
- Nna1 (Nna1 carboxypeptidase): Nna1<PL90> (recessive) PMID:11744370
- lawc (leg arista wing complex): lawc<EF520> (recessive) PMID:2499512
- l(3)YD1073: l(3)YD1073<YD1073> (recessive)
- Mvl: Mvl<S4> (recessive) PMID:22192913; Mvl<97f> (conditional) PMID:18281333
- thr: thr<g.1-930.Tag:MYC> PMID:11581162; thr<k07805b> (recessive) PMID:10471706
- PTPMT1: Ptpmt1<mut1> PMID:32629421; Ptpmt1<mut2> PMID:32629421; Ptpmt1<mut3> PMID:32629421
- EndoB: EndoB<54> (recessive)
- l(1)7Df: l(1)7Df<3> (maternal effect) PMID:6479445
- l(3)B57: l(3)B57<B57> (recessive) PMID:16749923
- l(1)TK107: l(1)TK107<1> (recessive) PMID:1516819
- 2L1710: 2L1710<2L1710> (recessive) PMID:17603108
- fred: fred<MI03208> PMID:25824290
- l(1)75B4: l(1)75B4<MR> (recessive) PMID:6815525
- 140up: Timmdc1<Z6> (recessive) PMID:1516820; Timmdc1<Z29> (recessive) PMID:1516820; Timmdc1<M13> (recessive) PMID:1516820; 1 more
- l(2)SH0795: l(2)SH0795<SH0795> (recessive)
- l(2)SH2068: l(2)SH2068<SH2068> (recessive)
- l(3)R26: l(3)R26<1> (recessive) PMID:825718
- l(3)01344: l(3)01344<01344> (recessive) PMID:10471706
- l(3)S074913: l(3)S074913<S074913> (recessive) PMID:9409831
- bark: bark<YD1046> PMID:25982676; bark<YD1046> (recessive)
- l(1)5AEa: l(1)5AEa<2-1> (recessive); l(1)5AEa<14-39> (recessive)
- l(2)49Fh: l(2)49Fh<1> (recessive) PMID:9668104; l(2)49Fh<1> (recessive) PMID:3143621; l(2)49Fh<2> (recessive) PMID:9668104; 1 more
- l(1)G0376: l(1)G0376<G0376> (recessive)
- l(2)SH0752: l(2)SH0752<SH0752> (recessive)
- l(2)46Dj: l(2)46Dj<90-17> PMID:11810242
- Cdk2: Cdk2<JS> (recessive) PMID:9691043; Cdk2<3> (recessive) PMID:10790398; Cdk2<1> (recessive) PMID:10790398; 1 more
- Mo25: Mo25<00274> (larval stage, recessive) PMID:8978055; Mo25<00274> (recessive) PMID:10471706
- l(3)S040708b: l(3)S040708b<S040708b> (recessive) PMID:9409831
- l(3)02521: l(3)02521<02521> (recessive)
- Npc1a: Npc1a<57A> (recessive, second instar larval stage) PMID:16079224; Npc1a<25A> (pupal stage, recessive) PMID:16079224; Npc1a<14A> (pupal stage, recessive) PMID:16079224; 3 more
- l(2)SH0225: l(2)SH0225<SH0225> (recessive)
- Bap60: Bap60<1> (embryonic stage, germline clone, non-rescuable maternal effect, recessive) PMID:16083904; Bap60<1> (larval stage, recessive) PMID:16083904; Bap60<1> (embryonic stage, recessive) PMID:16083904
- Antp: Antp<Ns-rv2> PMID:7851768; Antp<Ns-rv25> (recessive) PMID:6418389; Antp<26> (recessive) PMID:3098627; 79 more
- l(1)adl7: l(1)adl7<1> PMID:17246331
- RpL9: RpL9<1> PMID:9927466; RpL9<2> (recessive) PMID:8676882; RpL9<1> (recessive) PMID:8676882
- ND-20: ND-20<H103R> (recessive) PMID:27919778
- deltaCOP: δCOP<G0450> (recessive); δCOP<G0051> (recessive)
- l(3)89El: l(3)89El<M297> (recessive); l(3)89El<M171> (recessive); l(3)89El<M212> (recessive)
- l(2)k00312: l(2)k00312<k00312> (recessive) PMID:9491068
- l(1)1Ea: l(1)1Ea<1> PMID:8510653; l(1)1Ea<1> (recessive) PMID:2499512
- EMC2B: EMC2B<G4215> PMID:31263175
- Su(ro[DOM])2014: Su(ro<DOM>)2014<2014> (recessive) PMID:11063695
- Uba5: Uba5<A>; Uba5<B>
- CG14589 (uncharacterized protein): CG14589<k06210> (recessive) PMID:10471706; CG14589<k06210> (recessive)
- l(2)26Ae: l(2)26Ae<23> (recessive) PMID:6441104; l(2)26Ae<6> (recessive) PMID:6441104; l(2)26Ae<17-2> (recessive) PMID:6441104; 8 more
- Nedd8: Nedd8<MI13776-FF.PT-EGFP> (recessive) PMID:28561736; Nedd8<MI13776-FF.GT-mCh> (recessive) PMID:28561736
- l(3)j1A1: l(3)j1A1<j1A1> (recessive)
- rin: rin<LA00048> (recessive)
- l(3)j9E7: l(3)j9E7<j9E7> (recessive)
- l(2)k15826: l(2)k15826<k15826> (recessive)
- CrebB: CrebB<S162> PMID:16009936; CrebB<S162> (recessive) PMID:10230797
- CG17683: CG17683<34-13> (recessive) PMID:823073; CG17683<NC38> (recessive); CG17683<NC173> (recessive); 2 more
- l(2)SH0612: l(2)SH0612<SH0612> (recessive)
- l(3)F6: l(3)F6<F6> (recessive) PMID:14573476
- l(1)MZ17: l(1)MZ17<1> (recessive)
- l(2)37Bb: l(2)37Bb<9> (recessive) PMID:8176361; l(2)37Bb<1> (recessive) PMID:8176361; l(2)37Bb<4> (recessive) PMID:826448; 4 more
- Polr2A: Polr2A<76> (recessive, cold sensitive); Polr2A<119> (recessive) PMID:9669327; Polr2A<2:6C1> (recessive) PMID:3923338; 70 more
- l(3)L7160a: l(3)L7160a<L7160a> (recessive) PMID:10471706
- S(CycE[JP])13S1: S(CycE<JP>)13S1<13S1> (recessive) PMID:15454540
- ND-23: ND-23<G14097> (recessive) PMID:29496745
- l(3)S001925: l(3)S001925<S001925> (recessive)
- l(3)96Fb: l(3)96Fb<1> (recessive) PMID:1427039; l(3)96Fb<2> (recessive) PMID:1427039
- l(3)64Be: l(3)64Be<F1> (recessive) PMID:8208247
- cav: cav<2248> (embryonic stage, recessive) PMID:21695246; cav<1> (recessive) PMID:12510197
- dlt: dlt<2> (recessive) PMID:2511069; dlt<3> (recessive) PMID:2511069; dlt<1> (recessive) PMID:2511069; 8 more
- l(2)k15211: l(2)k15211<k15211> (recessive) PMID:9491068
- l(4)102CDn: l(4)102CDn<2> (recessive) PMID:5569209; l(4)102CDn<1> (recessive) PMID:5569209; l(4)102CDn<3> (recessive) PMID:5569209
- Cdc7: Cdc7<G0461> (pharate adult stage); Cdc7<G0148> (pharate adult stage); Cdc7<G0461> (recessive); 9 more
- l(3)KX209: l(3)KX209<1> PMID:28305666
- l(2)SH2024: l(2)SH2024<SH2024> (recessive)
- ird8: ird8<unspecified> (recessive) PMID:11560896
- cmet: cmet<04431> (embryonic stage, maternal effect) PMID:8978055; cmet<04431> (recessive) PMID:10471706; cmet<04431> (recessive) PMID:8978055
- l(2)k13525: l(2)k13525<k13525> (recessive) PMID:9491068
- l(1)G0004: l(1)G0004<G0004> (recessive)
- dop: dop<1> (embryonic stage, maternal effect) PMID:1497881; dop<1> (maternal effect, recessive); dop<1> (embryonic stage, maternal effect, recessive) PMID:1497881
- l(3)84Fj: l(3)84Fj<1> PMID:1901816; l(3)84Fj<2> PMID:1901816
- l(2)k09601: l(2)k09601<k09601> (recessive) PMID:9491068
- l(3)S037703: l(3)S037703<S037703> (recessive) PMID:9409831
- l(2)k14902: l(2)k14902<k14902> (recessive) PMID:10471706; l(2)k14902<k14902> (recessive)
- l(3)99DEd: l(3)99DEd<3-18> (recessive); l(3)99DEd<6-8> (recessive)
- l(2)44CDa: l(2)44CDa<4> (recessive) PMID:11973305; l(2)44CDa<3> (recessive) PMID:11973305; l(2)44CDa<1> (recessive) PMID:11973305; 1 more
- l(3)98Di: l(3)98Di<M311> (recessive)
- simj: simj<rN672> (recessive) PMID:8798144; simj<01814> (recessive); simj<j4A5> (recessive) PMID:10471706; 2 more
- l(3)64Ce: l(3)64Ce<3-8> (recessive) PMID:8849893; l(3)64Ce<4-12> (recessive) PMID:8849893; l(3)64Ce<4-15> (recessive) PMID:8849893
- l(1)3Ar: l(1)3Ar<PL109> (recessive) PMID:11744370
- ads: ads<ry100> (recessive) PMID:1849859
- l(3)06404: l(3)06404<06404> (recessive)
- l(3)07882: l(3)07882<07882> (recessive) PMID:10471706
- l(2)k14316: l(2)k14316<k14316> (recessive) PMID:9491068
- l(2)SH0359: l(2)SH0359<SH0359> (recessive)
- bt: bt<l-a> PMID:5569209; bt<l-b> PMID:5569209; bt<l-f> PMID:5569209; 18 more
- l(1)FMb: l(1)FMb<1> (recessive) PMID:4890698
- l(3)SH134: l(3)SH134<SH134> (recessive)
- l(4)102CDe: l(4)102CDe<2> (recessive) PMID:5569209; l(4)102CDe<2> (recessive) PMID:14170379; l(4)102CDe<1> (recessive) PMID:5569209; 8 more
- l(1)5Aa: l(1)5Aa<19-96> (recessive)
- l(3)84Ce: l(3)84Ce<1> (recessive) PMID:3095179; l(3)84Ce<2> (recessive) PMID:17249041; l(3)84Ce<2> (recessive) PMID:3095179
- l(2)40Fe: l(2)40Fe<IR31> (recessive) PMID:9223313; l(2)40Fe<IR34> (recessive) PMID:9223313; l(2)40Fe<1> (recessive) PMID:823073
- l(3)psg29: l(3)psg29<psg29> (recessive) PMID:24170736
- Myc: Myc<G0139> (pharate adult stage); Myc<G0139> (adult stage); Myc<4> PMID:24040302; 18 more
- mas: mas<154> (recessive) PMID:8817456; mas<x124> (recessive) PMID:8817456; mas<xs76> (recessive) PMID:8817456
- l(2)42Eb: l(2)42Eb<pk-sple-22> (recessive)
- l(2)42Bi: l(2)42Bi<1D18> (recessive)
- ro: ro<X13> (recessive); ro<hs.PB> (heat sensitive) PMID:1974229
- l(1)16-3-98: l(1)16-3-98<16-3-98> (recessive)
- Oct-TyrR: Oct-TyrR<neo30> (recessive) PMID:2830671; Oct-TyrR<neo30> (recessive) PMID:10471706
- l(2)k06327: l(2)k06327<k06327> (recessive)
- l(2)GA1019: l(2)GA1019<GA1019> (recessive) PMID:9637687
- l(3)S072703b: l(3)S072703b<S072703b> (recessive) PMID:9409831; l(3)S072703b<S072703b> (recessive)
- ctrip: ctrip<CA06996> PMID:17194782
- dome: dome<G0321> (pharate adult stage); dome<G0441> (larval stage); dome<G0217> (larval stage); 28 more
- Sq: Sq<1> (recessive)
- gfr: gang-of-four<2> (recessive) PMID:20473027; gang-of-four<4> (recessive) PMID:20473027; gang-of-four<1> (recessive) PMID:20473027; 1 more
- l(2)k05816: l(2)k05816<k05816> (recessive)
- ewg: ewg<3> (recessive) PMID:8388540; ewg<A>; ewg<2> PMID:2492244; 9 more
- l(1)ESHS4: l(1)ESHS4<1> (recessive) PMID:3923338
- l(3)72CDb: l(3)72CDb<M3> (recessive) PMID:8601490
- heph: heph<MI04030> PMID:25824290; heph<CC00664> PMID:17194782; heph<03429> (recessive) PMID:10471706; 8 more
- l(2)06253 (lethal (2) 06253): l(2)06253<06253> (recessive) PMID:8798144
- Dlic: Dlic<G0190> (recessive); Dlic<G0065> (recessive); Dlic<PG1> (recessive) PMID:11744370
- l(3)96Ba: l(3)96Ba<4> (recessive); l(3)96Ba<2> (recessive); l(3)96Ba<3> (recessive); 1 more
- eIF4G1 (eukaryotic translation initiation factor 4G1): eIF4G1<B> PMID:39804955; eIF4G1<E> PMID:39804955
- cacahuete: cacahuete<48.1> PMID:23450845
- l(1)I33f18: l(1)I33f18<1>
- crc: crc<R2> (recessive) PMID:10924469; crc<E98> (recessive) PMID:10924469; crc<E85> (recessive) PMID:10924469; 3 more
- l(3)S092708: l(3)S092708<S092708> (recessive)
- LanB2: LanB2<e113A1-2> PMID:3136051; LanB2<d7A6> PMID:3136051; LanB2<d5A1> PMID:3136051; 2 more
- Mod(var)242: Mod(var)242<242> (recessive) PMID:11901117
- l(3)95Ed: l(3)95Ed<4532> (recessive); l(3)95Ed<4378> (recessive)
- DTD45.7: DTD45.7<45.7> (recessive) PMID:11156991
- ssh: ssh<01207> (embryonic stage, maternal effect) PMID:8978055; ssh<01207> (embryonic stage, recessive) PMID:8978055; ssh<01207> (recessive) PMID:10471706
- ich: ich<05652> (recessive) PMID:10471706
- l(3)68Bb: l(3)68Bb<l98> (recessive) PMID:11933981; l(3)68Bb<2> (recessive) PMID:3082712; l(3)68Bb<3> (recessive) PMID:3082712; 10 more
- ara: ara<DFM1> (recessive) PMID:8892233; ara<DFM2> (recessive) PMID:8892233; ara<L8> (recessive) PMID:1627479
- tbi: tbi<160> (rescuable maternal effect) PMID:9718674; tbi<160R1> (recessive) PMID:9718674
- l(3)SH123: l(3)SH123<SH123> (recessive)
- l(3)S018611b: l(3)S018611b<S018611b> (recessive) PMID:9409831
- fliG: fliG<1> (heat sensitive); fliG<4> (heat sensitive); fliG<3> (heat sensitive); 5 more
- Raf: Raf<E1> (heat sensitive) PMID:7981041; Raf<7> (recessive) PMID:2499512; Raf<7> (recessive) PMID:3926563; 41 more
- l(3)S093806b: l(3)S093806b<S093806b> (recessive) PMID:9409831
- l(1)TK229: l(1)TK229<1> (recessive) PMID:1516819
- Hrb27C: Hrb27C<k02814> PMID:26313745; Hrb27C<k16203> PMID:15056611; Hrb27C<k10413> PMID:15056611; 11 more
- l(1)6c-21: l(1)6c-21<6c-21> (recessive)
- Su(var)205: Su(var)205<1097> (recessive) PMID:11901117; Su(var)205<1207> (recessive) PMID:11901117; Su(var)205<unspecified> (recessive) PMID:2505058; 15 more
- l(2)SH0381: l(2)SH0381<SH0381> (recessive)
- 2L2475: 2L2475<2L1665> (recessive) PMID:17603108; 2L2475<2L2475> (recessive) PMID:17603108
- l(2)SH1866: l(2)SH1866<SH1866> (recessive)
- l(1)MZ15: l(1)MZ15<1> (recessive)
- Su(var)206: Su(var)206<1> (recessive)
- Cyt-c-p: Cyt-c-p<k13905> (recessive); Cyt-c-p<k13905> (recessive) PMID:10471706
- l(2)25Fd: l(2)25Fd<1> (recessive) PMID:6414883
- l(2)k08708: l(2)k08708<k08708> (recessive) PMID:10471706; l(2)k08708<k08708> (recessive)
- osk::Dvir\osk: osk::Dvir\osk<cWa> (maternal effect) PMID:7925007; osk::Dvir\osk<vob.bcd.UTR> (dominant, maternal effect) PMID:7925007
- GTD74-1: GTD74-1<GTD74-1> (recessive) PMID:11156992
- l(3)S037913: l(3)S037913<S037913> (recessive) PMID:9409831
- l(2)309: l(2)309<1> (recessive)
- l(3)S103616: l(3)S103616<S103616> (recessive); l(3)S103616<S103616> (recessive) PMID:9409831
- galla-1: galla1<Δ182> (heat sensitive) PMID:25065591
- l(1)L62.4: l(1)L62.4<L62.4> (recessive) PMID:1379333
- l(3)90DEa: l(3)90DEa<1> (recessive) PMID:2558049
- l(3)L5150 (lethal (3) L5150): l(3)L5150<L5150> (recessive); l(3)L5150<L5150> (recessive) PMID:10471706
- U2af38: U2af38<ΔE18> (recessive) PMID:9531538; U2af38<06751> (recessive) PMID:10471706; U2af38<k14504> (recessive) PMID:10471706; 1 more
- l(2)42Ab: l(2)42Ab<1CC> (recessive)
- l(1)G0298: l(1)G0298<G0298> (recessive)
- Aldh-III: Aldh-III<03610> (recessive) PMID:10471706; Aldh-III<05467> (recessive); Aldh-III<05467> (recessive) PMID:10471706
- wdb: wdb<IP> (recessive) PMID:12091318; wdb<dw> (recessive) PMID:12091318; wdb<12> (recessive) PMID:12091318; 2 more
- l(3)S133501b: l(3)S133501b<S133501b> (recessive)
- vir: vir<2f> (female, recessive) PMID:9502731; vir<2f> (female, recessive) PMID:27919081; vir<23> (recessive) PMID:11156988; 9 more
- Nup107: Nup107<E8> (recessive) PMID:18562695; Nup107<E8> (recessive) PMID:26485283
- mRpL19: mRpL19<03> (recessive)
- Fkbp59: Fkbp59<k09010> (recessive) PMID:10471706; Fkbp59<k08408> (recessive) PMID:10471706; Fkbp59<k09010> (recessive); 1 more
- rgr: rgr<k02605> (recessive); rgr<k02605> (recessive) PMID:10471706
- l(2)31Fa: l(2)31Fa<unspecified> (recessive) PMID:8514131
- l(1)16ACb: l(1)16ACb<18-125-1> (recessive)
- PolE1: PolE1<pl10R> (recessive, third instar larval stage) PMID:21898761; PolE1<pl10R> (pupal stage, recessive) PMID:21898761
- l(2)45Ah: l(2)45Ah<3> (recessive) PMID:11973305
- l(2)SH0030: l(2)SH0030<SH0030> (recessive)
- wap (wings apart): wap<2> (recessive) PMID:6408464; wap<2> (recessive) PMID:2499512; wap<2> (recessive) PMID:2499511; 7 more
- l(3)98Dh: l(3)98Dh<M315> (recessive)
- l(1)A36.3: l(1)A36.3<A36.3> (recessive) PMID:1379333
- l(2)SH0273: l(2)SH0273<SH0273> (recessive)
- Hsp60A: Hsp60A<F230> (heat sensitive); Hsp60A<HM21> (cold sensitive); Hsp60A<E120>; 44 more
- Psf2: Psf2<SH0805> (recessive)
- l(3)SH075: l(3)SH075<SH075> (recessive)
- M(3)80: M(3)80<1> (recessive, heat sensitive); M(3)80<1> (embryonic stage, maternal effect, recessive, heat sensitive) PMID:6795082; M(3)80<1> (semidominant, heat sensitive) PMID:6795082
- l(3)S104315: l(3)S104315<S104315> (recessive) PMID:9409831
- l(1)I33f3-1: l(1)I33f3-1<1>
- pAbp: pAbp<k10109> (recessive) PMID:10471706; pAbp<k10109> (recessive); pAbp<k10109> (recessive) PMID:21782810; 2 more
- l(3)S063602: l(3)S063602<S063602> (recessive) PMID:9409831
- slp1: slp1<05965> (recessive) PMID:10471706; slp1<05965> (recessive)
- l(3)S059913a: l(3)S059913a<S059913a> (recessive) PMID:9409831
- ND-MWFE: ND-MWFE<c00093> (recessive) PMID:14981521
- l(2)k07109a: l(2)k07109a<k07109a> (recessive)
- l(2)SH0636: l(2)SH0636<SH0636> (recessive)
- l(1)K84.3: l(1)K84.3<K84.3> (recessive) PMID:1379333; l(1)K84.3<L69.4> (recessive) PMID:1379333
- ird25: ird25<1> (recessive) PMID:11560896
- l(2)01482: l(2)01482<01482> (recessive) PMID:10471706; l(2)01482<01482> (recessive) PMID:8978055
- wun: wun<EMS4> (recessive); wun<EMS23> (recessive); wun<k10201> (recessive); 7 more
- wrd: wrd<MI00407> PMID:25824290
- l(3)00643: l(3)00643<00643> (recessive) PMID:10471706; l(3)00643<00643> (recessive); l(3)00643<s2541> (recessive)
- l(2)k14601: l(2)k14601<k14601> (recessive)
- l(2)SH2059: l(2)SH2059<SH2059> (recessive)
- l(3)05697: l(3)05697<05697> (recessive); l(3)05697<05697> (recessive) PMID:10471706
- l(2)24Ad: l(2)24Ad<5-58> (recessive)
- l(2)SH1992: l(2)SH1992<SH1992> (recessive)
- juv: juv<26N> (recessive) PMID:1551578
- l(3)L1820: l(3)L1820<L1820> (recessive) PMID:10471706; l(3)L1820<L1820> (recessive)
- ph-p: ph-p<2> (recessive, heat sensitive) PMID:7896097
- l(1)ESHS3: l(1)ESHS3<2> (recessive) PMID:6408464; l(1)ESHS3<2> (recessive) PMID:3923338; l(1)ESHS3<3> (recessive) PMID:6408464; 3 more
- AdamTS-A: AdamTS-A<89Aa-1> (recessive) PMID:1331746
- CG31195: CG31195<03806> (recessive) PMID:10471706; CG31195<03806> (recessive)
- l(2)SH0383: l(2)SH0383<SH0383> (recessive)
- l(2)SH2088: l(2)SH2088<SH2088> (recessive)
- l(3)10585: l(3)10585<10585> (recessive) PMID:10471706
- Snr1: Snr1<E3> (recessive) PMID:12645932; Snr1<E4> (recessive) PMID:12645932; Snr1<01319> (recessive) PMID:10471706; 5 more
- bnl: bnl<06916> (recessive) PMID:10471706; bnl<neo52> (recessive) PMID:2830671; bnl<06916> (recessive); 2 more
- l(2)SH1567: l(2)SH1567<SH1567> (recessive)
- l(3)87Ec: l(3)87Ec<2>; l(3)87Ec<1>; l(3)87Ec<3>; 3 more
- l(3)S110013 (lethal (3) S110013): l(3)S110013<S110013> (recessive)
- Cma: Cma<1> (recessive)
- fs(?)A253.1M3: fs(?)A253.1M3<A253.1M3> (cold sensitive) PMID:2517254
- RpLP1: RpLP1<beo> (recessive) PMID:11732091
- l(2)c855: l(2)c855<c855> (recessive) PMID:12324947
- l(2)SH1630: l(2)SH1630<SH1630> (recessive)
- l(2)k07502b: l(2)k07502b<k07502b> (recessive) PMID:10471706; l(2)k07502b<k07502b> (recessive) PMID:9491068
- l(2)PN-6: l(2)PN-6<PN-6> (recessive) PMID:6799288
- l(3)79Ba (lethal (3) 79Ba): l(3)79Ba<GMroX1> (recessive) PMID:10481915
- nero: nero<s1921> (recessive) PMID:10471706; nero<s1921> (recessive)
- Mod(var)E1060: Mod(var)E1060<E1060> (recessive) PMID:11901117
- BicD: BicD<r7> (recessive) PMID:8026332; BicD<r8> (recessive) PMID:8026332; BicD<r9> (recessive) PMID:8026332; 8 more
- CG15093: Hibadh<CR70186-KO-kG4> (nutrition conditional) PMID:38416643
- l(2)k10105: l(2)k10105<k10119> (recessive); l(2)k10105<k10105> (recessive) PMID:10471706; l(2)k10105<k10105> (recessive)
- blw (bellwether): blw<30-16> (recessive) PMID:9790593; blw<05604> (recessive); blw<08-15> (recessive) PMID:9790593; 16 more
- l(3)LG12 (lethal (3) LG12): l(3)LG12<LG12> (recessive) PMID:1325393
- Orc2: Orc2<ZWD> (recessive, cold sensitive) PMID:1516820; Orc2<CB03773> PMID:17194782; Orc2<1> PMID:18955499; 11 more
- Su(var)3-7: Su(var)3-7<P49> (recessive) PMID:15579693; Su(var)3-7<1> (recessive); Su(var)3-7<P32> (recessive) PMID:15579693; 6 more
- l(2)NC139: l(2)NC139<NC139> (recessive)
- Su(SuRaf1)19-2: Su(SuRaf1)19-2<19-2> (recessive) PMID:9927462
- l(3)S083805: l(3)S083805<S083805> (recessive) PMID:9409831
- l(1)11Fa: l(1)11Fa<1> (recessive) PMID:2499512
- l(2)k09314b: l(2)k09314b<k09314b> (recessive)
- mit(1)12: mit(1)12<1> (heat sensitive) PMID:3928429
- l(1)18DEd: l(1)18DEd<14-95-1P> (recessive); l(1)18DEd<4-42> (recessive); l(1)18DEd<14-47> (recessive); 1 more
- pch: pch<22> (recessive) PMID:2499512; pch<2> (recessive) PMID:9504924; pch<32:51B> (recessive) PMID:3923338; 8 more
- l(2)SH1058: l(2)SH1058<SH1058> (recessive)
- rempA: rempA<k12913> (recessive)
- Pp2A-29B: Pp2A-29B<EP2332> (recessive) PMID:18663356
- l(3)ry60: l(3)ry60<1> (recessive) PMID:1849859
- l(2)914: l(2)914<914> (recessive) PMID:16475980
- EK3-3: EK3-3<unspecified> (recessive) PMID:11063697
- l(2)SH0949: l(2)SH0949<SH0949> (recessive)
- l(1)10Fa: l(1)10Fa<7> (recessive)
- l(3)01859: l(3)01859<01859> (recessive); l(3)01859<01859> (recessive) PMID:10471706
- l(2)10206: l(2)10206<10206> (recessive) PMID:9584098
- l(2)SH2136: l(2)SH2136<SH2136> (recessive)
- gl(2L)386-2: gl(2L)386-2<2L-386-2> (recessive); gl(2L)386-2<2L-386-2> (embryonic stage, germline clone, non-rescuable maternal effect, recessive)
- Ntf-2 (Nuclear transport factor-2): Ntf-2<PL18> (recessive) PMID:11744370; Ntf-2<G0337> (recessive); Ntf-2<G0086> (recessive); 6 more
- cocoon: cocoon<MI02615> (recessive) PMID:31187122; cocoon<KO> (recessive) PMID:31187122
- mit(1)8: mit(1)8<1> (heat sensitive) PMID:3928429
- l(1)MZ13: l(1)MZ13<1> (recessive)
- ird26: ird26<1> (recessive) PMID:11560896
- l(3)S118502b: l(3)S118502b<S118502b> (recessive)
- Ggamma1: Gγ1<N159>; Gγ1<k08017> (recessive); Gγ1<k08017> (recessive) PMID:10471706; 1 more
- RpS26: RpS26<04553> (recessive); RpS26<04553> (recessive) PMID:10471706; RpS26<KG00230> (recessive)
- l(3)S001717: l(3)S001717<S001717> (recessive)
- l(2)k14505: l(2)k14505<k14505> (recessive) PMID:10471706; l(2)k14505<k14505> (recessive)
- l(3)92Ea: l(3)92Ea<AS416> (recessive) PMID:8754822; l(3)92Ea<AS416> (recessive)
- l(3)S049205: l(3)S049205<S049205> (recessive) PMID:9409831
- l(1)14DEb: l(1)14DEb<1> (recessive) PMID:2155153; l(1)14DEb<1> (recessive) PMID:1700086; l(1)14DEb<1> (recessive) PMID:6096206
- EG162: EG162<EG162> (recessive) PMID:19948010
- l(1)TK105: l(1)TK105<1> (recessive) PMID:1516819
- l(3)S092416: l(3)S092416<S092416> (recessive); l(3)S092416<S092416> (recessive) PMID:9409831
- l(2)k08407: l(2)k08407<k08407> (recessive) PMID:10471706
- l(3)S083502b: l(3)S083502b<S083502b> (recessive) PMID:9409831
- l(3)93Bc: l(3)93Bc<1> (recessive)
- l(2)W15: l(2)W15<unspecified> (recessive) PMID:10498683
- Su(Tpl): Su(Tpl)<10> (recessive) PMID:12096188; Su(Tpl)<10> (recessive) PMID:8582610; Su(Tpl)<DI998> (recessive) PMID:10655223; 12 more
